Organism: Saccharomyces cerevisiae S288C
Source: Gene Ontology annotations
Aspect: biological process
Evidence codes: IDA direct assay; IGI genetic interaction; IMP mutant phenotype

Genes annotated directly (7):
- NCE102 (Nce102p): involved in, IMP PMID:19564405
- CIP1 (Cip1p): involved in, IGI with SIC1, CLN2 (part of G1/S transition of mitotic cell cycle) PMID:27005485; IMP (part of G1/S transition of mitotic cell cycle) PMID:27005485
- YIH1 (Yih1p): involved in, IMP PMID:15126500; IMP PMID:21239490
- GIR2 (Gir2p): involved in, IDA PMID:19448108
- TEF1 (translation elongation factor EF-1 alpha): involved in, IDA PMID:21849502
- TEF2 (translation elongation factor EF-1 alpha): involved in, IDA PMID:21849502
- AHK1 (Ahk1p): involved in, IGI with SSK22, MSB2, HOG1, SSK2 (part of osmosensory signaling pathway via Sho1 osmosensor; has input KSS1) PMID:26787842

Further genes annotated to more specific terms (1):
CDC6

GO term: negative regulation of protein phosphorylation
Any process that stops, prevents or reduces the rate of addition of phosphate groups to amino acids within a protein.
Identifier: GO:0001933
Synonyms: down regulation of protein amino acid phosphorylation; down-regulation of protein amino acid phosphorylation; downregulation of protein amino acid phosphorylation; negative regulation of protein amino acid phosphorylation
Parent terms: is a regulation of protein phosphorylation; is a negative regulation of protein modification process; is a negative regulation of phosphorylation
Regulates: negatively regulates protein phosphorylation
Child terms with annotated genes: negative regulation of protein kinase activity (3)
